Disease: Congenital scoliosis
Species: Homo sapiens
Database: DisGeNET, all sources
UMLS: C0559260
Class: Congenital Abnormality

Score 0.1 to 0.3 (1):
TBX6

Score below 0.1, mostly text-mined (20):
DLL3, AR, BTK, CD38, EGFR, EGR3, FBN1, LFNG, LMX1A, FOXO4, NOTCH1, PAX1, SHOX, SMS, SOX9, TP63, GDF3, RSS, IS1, OLFML1
